Organism: Homo sapiens
Source: Harmonizome dataset GeneRIF Biological Term Annotations
Set type: biological term
Association: gene-biological term associations from literature-supported statements describing functions of genes
Measurement: association by literature curation

Genes (18):
ACADM ACBD3 BIRC5 CD24 CD28 CEBPA CFTR CST3 IL33 IL4R MUC1 MYOT PPM1L PTEN RELA TLE1 TMED1 TMED5

Gene set: gold
